Gene set: Generalized Anxiety Disorder
Species: Homo sapiens
Database: Harmonizome dataset DisGeNET Gene-Disease Associations
Description: An anxiety disorder that is characterized by long-lasting anxiety that is not focused on any one object or situation. (Human Disease Ontology, DOID_14320)
Link: https://www.disgenet.org/browser/0/1/0/C0270549
Set type: disease
Association: gene-disease associations curated from genetic association studies
Measurement: genetic association by data aggregation from genome-wide association and other genetic association studies

Genes (97):
- ATF7IP (activating transcription factor 7 interacting protein)
- NDUFS4 (NADH:ubiquinone oxidoreductase subunit S4)
- PTPN22 (protein tyrosine phosphatase non-receptor type 22)
- LTBP3 (latent transforming growth factor beta binding protein 3)
- SLC30A10 (solute carrier family 30 member 10)
- CISH (cytokine inducible SH2 containing protein)
- KRT7 (keratin 7)
- SOD1 (superoxide dismutase 1)
- SET (SET nuclear proto-oncogene)
- PSMG1 (proteasome assembly chaperone 1)
- COBL (cordon-bleu WH2 repeat protein)
- SLC6A12 (solute carrier family 6 member 12)
- OPRM1 (opioid receptor mu 1)
- IFNG (interferon gamma)
- LCN2 (lipocalin 2)
- GAD2 (glutamate decarboxylase 2)
- GAD1 (glutamate decarboxylase 1)
- SLC6A4 (solute carrier family 6 member 4)
- BCAR1 (BCAR1 scaffold protein, Cas family member)
- CDK5R1 (cyclin dependent kinase 5 regulatory subunit 1)
- TP53INP1 (tumor protein p53 inducible nuclear protein 1)
- ARSD (arylsulfatase D)
- CRHR1 (corticotropin releasing hormone receptor 1)
- PON1 (paraoxonase 1)
- AMY1B (amylase alpha 1B)
- IL4 (interleukin 4)
- ALAD (aminolevulinate dehydratase)
- CAT (catalase)
- ASPRV1 (aspartic peptidase retroviral like 1)
- DRD3 (dopamine receptor D3)
- SRSF5 (serine and arginine rich splicing factor 5)
- STK32B (serine/threonine kinase 32B)
- DRD2 (dopamine receptor D2)
- SLC30A8 (solute carrier family 30 member 8)
- KLF6 (KLF transcription factor 6)
- DYNLL2 (dynein light chain LC8-type 2)
- HARS1 (histidyl-tRNA synthetase 1)
- DUSP2 (dual specificity phosphatase 2)
- THBS2 (thrombospondin 2)
- MAOA (monoamine oxidase A)
- PAWR (pro-apoptotic WT1 regulator)
- OPN1SW (opsin 1, short wave sensitive)
- MMD (monocyte to macrophage differentiation associated)
- GCK (glucokinase)
- IL18 (interleukin 18)
- COMT (catechol-O-methyltransferase)
- GDNF (glial cell derived neurotrophic factor)
- AMY1C (amylase alpha 1C)
- HGS (hepatocyte growth factor-regulated tyrosine kinase substrate)
- SCLY (selenocysteine lyase)
- PYCARD (PYD and CARD domain containing)
- STS (steroid sulfatase)
- ATN1 (atrophin 1)
- ACACA (acetyl-CoA carboxylase alpha)
- PDE1A (phosphodiesterase 1A)
- PAM (peptidylglycine alpha-amidating monooxygenase)
- TNF (tumor necrosis factor)
- TPO (thyroid peroxidase)
- SLC6A3 (solute carrier family 6 member 3)
- TLE5 (TLE family member 5, transcriptional modulator)
- BCL2 (BCL2 apoptosis regulator)
- RBM14-RBM4 (RBM14-RBM4 readthrough)
- ADCYAP1R1 (ADCYAP receptor type I)
- HTR2A (5-hydroxytryptamine receptor 2A)
- ZNF462 (zinc finger protein 462)
- NPY (neuropeptide Y)
- CACYBP (calcyclin binding protein)
- ERBB2 (erb-b2 receptor tyrosine kinase 2)
- HLA-DQB1 (major histocompatibility complex, class II, DQ beta 1)
- IAPP (islet amyloid polypeptide)
- INS (insulin)
- PHOX2B (paired like homeobox 2B)
- BDNF (brain derived neurotrophic factor)
- TPPP (tubulin polymerization promoting protein)
- PSMD9 (proteasome 26S subunit, non-ATPase 9)
- AMY1A (amylase alpha 1A)
- CRP (C-reactive protein)
- SMC2 (structural maintenance of chromosomes 2)
- TAL1 (TAL bHLH transcription factor 1, erythroid differentiation factor)
- RGS2 (regulator of G protein signaling 2)
- BMS1 (BMS1 ribosome biogenesis factor)
- LINC02210-CRHR1 (LINC02210-CRHR1 readthrough)
- NR3C1 (nuclear receptor subfamily 3 group C member 1)
- TPH1 (tryptophan hydroxylase 1)
- TWIST1 (twist family bHLH transcription factor 1)
- KANK2 (KN motif and ankyrin repeat domains 2)
- WASF1 (WASP family member 1)
- TMED9 (transmembrane p24 trafficking protein 9)
- SLC6A1 (solute carrier family 6 member 1)
- CSTA (cystatin A)
- NPSR1 (neuropeptide S receptor 1)
- TFPI (tissue factor pathway inhibitor)
- RBM14 (RNA binding motif protein 14)
- HTR1A (5-hydroxytryptamine receptor 1A)
- WASF2 (WASP family member 2)
- OSR1 (odd-skipped related transcription factor 1)
- TSACC (TSSK6 activating cochaperone)
